Organism: Drosophila melanogaster
Source: Alliance of Genome Resources disease annotations
Evidence codes: IEA electronic annotation

Associated genes (3):
- Tehao (tehao): marker via orthology, IEA based on Tlr4 (Rno)
- Tollo (tollo): marker via orthology, IEA based on Tlr4 (Rno)
- Tl (Toll): marker via orthology, IEA based on Tlr4 (Rno)

Disease: hepatorenal syndrome
An acute kidney failure that is characterized by severe renal vasoconstriction.
Identifier: DOID:11823
Parent terms: is a syndrome; is a acute kidney failure; is a liver disease
